Organism: Candida albicans SC5314
Source: Gene Ontology annotations
Aspect: molecular function
Evidence codes: IBA biological aspect of ancestor

Genes annotated directly (2):
- CDS1: enables, IBA
- PTH1: enables, IBA

GO term: phosphatidate cytidylyltransferase activity
Catalysis of the reaction: CTP + phosphatidate = diphosphate + CDP-diacylglycerol.
Identifier: GO:0004605
Synonyms: CDP-diacylglycerol synthase activity; CDP-diglyceride diphosphorylase activity; CDP-diglyceride pyrophosphorylase activity; CDP-diglyceride synthase activity
Parent terms: is a cytidylyltransferase activity
